NLS-bearing protein import into nucleus
Macaca mulatta, Gene Ontology annotations

The directed movement of a protein bearing a nuclear localization signal (NLS) from the cytoplasm into the nucleus, across the nuclear envelope.

Identifier: GO:0006607
Synonyms: NLS-bearing substrate import into cell nucleus; NLS-bearing substrate import into nucleus; NLS-bearing substrate transport from cytoplasm to nucleus; NLS-bearing substrate-nucleus import
Parent terms: is a protein import into nucleus
Aspect: biological process
Evidence codes: IBA biological aspect of ancestor; IEA electronic annotation

Genes annotated directly (2):
- IPO5 (importin 5): involved in, IEA
- KPNB1 (karyopherin subunit beta 1): involved in, IEA

Genes annotated directly: involved in, IBA; IEA (4):
KPNA1, KPNA2, KPNA4, RANBP2

Genes annotated directly: involved in, IBA (4):
- KPNA7 (karyopherin subunit alpha 7)
- NUP35 (nucleoporin 35)
- KPNA5 (karyopherin subunit alpha 5)
- KPNA3 (karyopherin subunit alpha 3)
